Gene set: BL7949 (PIK3R2)
Species: Homo sapiens
Database: Harmonizome dataset NURSA Protein Complexes
Set type: protein complex
Association: protein-protein complex associations by identification of protein in complex recovered using IP-MS
Measurement: protein complex by immuno-precipitation followed by mass spectrometry

Genes (61):
- TUBB (tubulin beta class I)
- WRNIP1 (WRN helicase interacting protein 1)
- TEX56P (testis expressed 56, pseudogene)
- PIK3R2 (phosphoinositide-3-kinase regulatory subunit 2)
- PCBP3 (poly(rC) binding protein 3)
- CNOT7 (CCR4-NOT transcription complex subunit 7)
- PLOD3 (procollagen-lysine,2-oxoglutarate 5-dioxygenase 3)
- EIF4G1 (eukaryotic translation initiation factor 4 gamma 1)
- HSPA2 (heat shock protein family A (Hsp70) member 2)
- HSP90AB1 (heat shock protein 90 alpha family class B member 1)
- CNOT2 (CCR4-NOT transcription complex subunit 2)
- CNOT9 (CCR4-NOT transcription complex subunit 9)
- EIF3F (eukaryotic translation initiation factor 3 subunit F)
- TUBA3E (tubulin alpha 3e)
- HSPA8 (heat shock protein family A (Hsp70) member 8)
- IRS2 (insulin receptor substrate 2)
- UBA52 (ubiquitin A-52 residue ribosomal protein fusion product 1)
- ACTG2 (actin gamma 2, smooth muscle)
- TUBB4B (tubulin beta 4B class IVb)
- CNOT10 (CCR4-NOT transcription complex subunit 10)
- PIK3CB (phosphatidylinositol-4,5-bisphosphate 3-kinase catalytic subunit beta)
- HSPA5 (heat shock protein family A (Hsp70) member 5)
- B3GLCT (beta 3-glucosyltransferase)
- CAPZA1 (capping actin protein of muscle Z-line subunit alpha 1)
- INPPL1 (inositol polyphosphate phosphatase like 1)
- DSG1 (desmoglein 1)
- HSPB1 (heat shock protein family B (small) member 1)
- EIF3B (eukaryotic translation initiation factor 3 subunit B)
- CNOT12 (CCR4-NOT transcription complex subunit 12)
- CAPZB (capping actin protein of muscle Z-line subunit beta)
- PRDX1 (peroxiredoxin 1)
- RAVER1 (ribonucleoprotein, PTB binding 1)
- CHEK2 (checkpoint kinase 2)
- ATE1 (arginyltransferase 1)
- HSPA6 (heat shock protein family A (Hsp70) member 6)
- ACTG1 (actin gamma 1)
- CNOT3 (CCR4-NOT transcription complex subunit 3)
- PIK3CA (phosphatidylinositol-4,5-bisphosphate 3-kinase catalytic subunit alpha)
- HRNR (hornerin)
- EEF1A1 (eukaryotic translation elongation factor 1 alpha 1)
- EIF3L (eukaryotic translation initiation factor 3 subunit L)
- MYO1E (myosin IE)
- TRIM25 (tripartite motif containing 25)
- DLST (dihydrolipoamide S-succinyltransferase)
- CCT5 (chaperonin containing TCP1 subunit 5)
- CNOT1 (CCR4-NOT transcription complex subunit 1)
- PCBP1 (poly(rC) binding protein 1)
- PIK3R3 (phosphoinositide-3-kinase regulatory subunit 3)
- VIM (vimentin)
- TUBB2A (tubulin beta 2A class IIa)
- HSPA1B (heat shock protein family A (Hsp70) member 1B)
- CNOT11 (CCR4-NOT transcription complex subunit 11)
- CCT8 (chaperonin containing TCP1 subunit 8)
- EEF1A2 (eukaryotic translation elongation factor 1 alpha 2)
- CLUH (CLUH binding protein of NUMT mRNA)
- RWDD2B (RWD domain containing 2B)
- TUBB6 (tubulin beta 6 class V)
- TUBA1C (tubulin alpha 1c)
- CAD (carbamoyl-phosphate synthetase 2, aspartate transcarbamylase, and dihydroorotase)
- CCT2 (chaperonin containing TCP1 subunit 2)
- EIF3C (eukaryotic translation initiation factor 3 subunit C)
